ErbB-2 class receptor binding
Mus musculus, Gene Ontology annotations

Binding to a protein-tyrosine kinase receptor Neu/ErbB-2/HER2.

Identifier: GO:0005176
Synonyms: HER2 receptor binding; Neu receptor binding
Parent terms: is a signaling receptor binding
Aspect: molecular function
Evidence codes: IDA direct assay; IGI genetic interaction; ISO sequence orthology

Genes annotated directly (3):
- Cdk5 (cyclin dependent kinase 5): enables, IDA PMID:11276227
- Muc4 (mucin 4): enables, ISO
- Nrg1 (neuregulin 1): enables, IDA PMID:11425901; IGI with Erbb4 PMID:9247262
